# neural crest cell migration involved in sympathetic nervous system development

Organism: Mus musculus
Source: Gene Ontology annotations
Aspect: biological process
Evidence codes: IMP mutant phenotype

Any neural crest cell migration that is involved in sympathetic nervous system development.

Genes annotated directly (1):
- Sema3a (sema domain, immunoglobulin domain (Ig), short basic domain, secreted, (semaphorin) 3A): involved in, IMP PMID:19325129

Identifier: GO:1903045
Parent terms: is a neural crest cell migration involved in autonomic nervous system development; part of sympathetic nervous system development
